Organism: Homo sapiens
Source: KEA3, ARCHS4.coexp library
Content: genes co-expressed with the kinase across public RNA-seq samples

Co-expressed genes (300):
ABI2, ACTL6B, ADGRB3, AMPH, APBA1, APBB1, APLP1, ARL3, ARMCX1, ASTN1, ATAT1, ATCAY, ATL1, ATP6V0E2, ATP6V1G2, B4GAT1, BAIAP2, BEX1, BEX2, BEX4, BLCAP, BNIP3, BRD3OS, BRSK2, BSCL2,
CACFD1, CACNB3, CAMK1G, CAMKV, CCDC184, CD200, CDCA4P4, CDH2, CDK5R1, CELF3, CELF4, CELF5, CELF6, CERS1, CETN2, CFAP263, CKB, CLASP2, CLIP3, CNIH2, CNTFR, CNTNAP2, CPT1C, CRMP1, CSRNP3,
CTNNA2, CTNND2, CTXN1, CXADR, CYCSP24, DALRD3, DBNDD1, DCC, DCLK2, DDAH2, DENND6B, DNAL4, DNALI1, DNER, DPF2, DPYSL4, DPYSL5, DSCAML1, DTX3, DYNC1I2, DYNLT2B, EFNA3, ELAVL3, ELAVL4, ELOVL4,
ENHO, ENO2, EPHA3, EPHB1, FAM229B, FBLL1, FBXO16, FBXO21, FEZ1, FNBP1L, FOCAD, FOXN4, FXYD6, FZD3, FZD9, GAD1, GAP43, GDAP1, GDAP1L1, GDI1, GET1, GNG2, GNG3, GPC2, GPM6A,
GPM6B, GPR162, GPR6, GPRASP2, GSTA4, HOXA6, HSD11B1L, HSDL1, HSPE1P28, IFT27, IFT43, INA, ING4, IRX1, ISLR2, IST1, ISYNA1, JAKMIP2, JPT1, KIF21A, KIF3A, KIF3C, KIF5C, KIFAP3, KLC1,
LDOC1, LHX2, LINGO1, LY6H, MACROH2A2, MAGED1, MAGED2, MAGED4, MAGED4B, MAGEF1, MAGEH1, MAGEL2, MAP1B, MAP2, MAP6, MAPK10, MAPRE3, MAPT, MATCAP1, MGAT3, MIOS, MLLT11, MON1A, MORF4L2, MORN2,
MORN4, MPP2, MPP3, MRFAP1, MSANTD3-TMEFF1, MTCL3, MYT1, NACAD, NAP1L3, NAP1L5, NCAM1, NDFIP1, NDN, NDRG4, NECAP1, NFASC, NGRN, NKAIN4, NKIRAS2, NLGN1, NMNAT2, NOL4, NOVA1, NREP, NRSN2,
NSG1, NSG2, OAZ2, OCIAD1, OLFM1, PAFAH1B3, PAK3, PAK5, PCBP4, PCDHB2, PCSK1N, PFN2, PGAP4, PGM2L1, PHF21B, PHYHIPL, PIANP, PJA1, PKIA, PLD3, PMM1, PNMA1, PNMA2, PNMA8A, PODXL2,
POLDIP3, POU3F3, PPFIA2, PPP2R1A, PPP2R2B, PREPL, PRKCG, PRR36, PRRT2, PTPRN2, RAB3A, RALGPS1, RBFOX2, RCN2, REEP1, REEP2, RIIAD1, RPS15AP38, RTL8C, RTN1, RTN3, RUFY3, SAT2, SAXO4, SCG3,
SCN3B, SCOC, SEMA5B, SEPTIN3, SERINC1, SEZ6L, SEZ6L2, SH2D5, SLC22A17, SLC25A25, SLC32A1, SLIT1, SLITRK1, SMPD3, SNAP91, SOX11, SPAG16, SSPOP, ST8SIA2, STARD3NL, STMN2, STMN4, STOX2, STXBP1, SULT4A1,
SV2A, SVOP, SYT11, SYT5, TAGLN3, TCAF1, TCEAL2, TCEAL5, TCEAL7, TERF2IP, TMEM121B, TMEM14A, TMEM198, TMEM231, TMEM35A, TMEM59L, TMSB15A, TRIM2, TRIM36, TRIM9, TRO, TSC22D1, TSPAN13, TSPAN3, TTC3,
TTC9B, TTYH1, TUBA1A, TUBAP2, TUBB2A, TUBB2B, TUBB2BP1, TUBB3, TUSC3, UBE2WP1, UCHL1, UNC79, USP11, VAT1L, WASF1, WDR47, WDR54, WSB1, YWHAE, YWHAQ, ZC2HC1A, ZCCHC12, ZFHX4, ZNF428, ZSCAN18

Kinase: CDK20 (cyclin dependent kinase 20)
